Organism: Aspergillus nidulans FGSC A4
Source: Gene Ontology annotations
Aspect: molecular function
Evidence codes: IBA biological aspect of ancestor; IEA electronic annotation

Genes annotated directly (2):
- ANIA_08864 (putative P-type ATPase): enables, IBA
- ANIA_05656 (MFS transporter): enables, IBA; IEA

Further genes annotated to more specific terms (4):
- ANIA_00418 (urea transporter ureA)
- ANIA_02598 (sodium:solute symporter family protein)
- ANIA_08993 (uncharacterized protein)
- ANIA_07373 (sodium:solute symporter family protein)

GO term: polyamine transmembrane transporter activity
Enables the transfer of polyamines, organic compounds containing two or more amino groups, from one side of a membrane to the other.
Identifier: GO:0015203
Parent terms: is a transmembrane transporter activity
Child terms with annotated genes: spermine transmembrane transporter activity (1); putrescine transmembrane transporter activity (1); spermidine transmembrane transporter activity (4)
